Organism: Homo sapiens
Source: miEAA, NPInter mature

microRNAs (3):
- hsa-miR-139-3p
- hsa-miR-183-3p
- hsa-miR-218-1-3p

microRNA set: KLHL23
